GO term: catalytic step 2 spliceosome
Species: Xenopus laevis
Database: Gene Ontology annotations
Description: A spliceosomal complex that contains three snRNPs, including U5, bound to a splicing intermediate in which the first catalytic cleavage of the 5' splice site has occurred. The precise subunit composition differs significantly from that of the catalytic step 1, or activated, spliceosome, and includes many proteins in addition to those found in the associated snRNPs.
Identifier: GO:0071013
Parent terms: is a spliceosomal complex; is a catalytic complex
Child terms with annotated genes: U2-type catalytic step 2 spliceosome (6)
Aspect: cellular component
Evidence codes: IEA electronic annotation; ISS sequence or structural similarity

Genes annotated directly (3):
- cdc40.L (cell division cycle 40 L homeolog): part of, IEA
- cdc40.S (cell division cycle 40 S homeolog): part of, IEA
- rbmx.S (RNA binding motif protein X-linked S homeolog): part of, ISS

Further genes annotated to more specific terms (6):
- cwc15.L (CWC15 spliceosome-associated protein L homeolog)
- cwc15.S (CWC15 spliceosome-associated protein S homeolog)
- cwc22.S (CWC22 homolog, spliceosome-associated protein S homeolog)
- snrpd3.L (small nuclear ribonucleoprotein D3 polypeptide L homeolog)
- snrpf.S (small nuclear ribonucleoprotein polypeptide F S homeolog)
- syf2.S (SYF2 pre-mRNA splicing factor S homeolog)
